Gene list: Chronic ulcerative colitis
Species: Homo sapiens
Database: Enrichr library DisGeNET
Set type: genes associated with a disease
Resource: https://www.disgenet.org

Genes (19):
APC ARSA B2M CAT CDKN2A CTNNB1 EYA4 GSTK1 IL2 KRAS PIK3CA PIK3CB PIK3CD PIK3CG SLC25A20 SLCO6A1 TAC1 TACR1 TP53
